Gene set: ddx6
Organism: Homo sapiens
Source: Harmonizome dataset GeneRIF Biological Term Annotations
Set type: biological term
Association: gene-biological term associations from literature-supported statements describing functions of genes
Measurement: association by literature curation
DEAD (Asp-Glu-Ala-Asp) box helicase 6. This gene encodes a member of the DEAD box protein family. The protein is an RNA helicase found in P-bodies and stress granules, and functions in translation suppression and mRNA degradation. It is required for microRNA-induced gene silencing. Multiple alternatively spliced variants, encoding the same protein, have been identified. [provided by RefSeq, Mar 2012] (NCBI Entrez Gene Database, 1656)

Genes (11):
- PHLDB1 (pleckstrin homology like domain family B member 1)
- ATXN2L (ataxin 2 like)
- CNOT1 (CCR4-NOT transcription complex subunit 1)
- DDX6 (DEAD-box helicase 6)
- CNOT9 (CCR4-NOT transcription complex subunit 9)
- DMPK (DM1 protein kinase)
- CXCR5 (C-X-C motif chemokine receptor 5)
- ABCE1 (ATP binding cassette subfamily E member 1)
- MIR122 (microRNA 122)
- VEGFA (vascular endothelial growth factor A)
- IGH (immunoglobulin heavy locus)
